Set: positive regulation of organic acid transport
Species: Homo sapiens
Database: Harmonizome dataset GO Biological Process Annotations
Description: Any process that activates or increases the frequency, rate or extent of the directed movement of organic acids into, out of or within a cell, or between cells, by means of some agent such as a transporter or pore. (Gene Ontology, GO_0032892)
Link: http://amigo.geneontology.org/amigo/term/GO:0032892
Set type: biological process
Association: gene-biological process associations from curated gene annotations
Measurement: association by literature curation

Genes (26):
EDN1, PLA2R1, RAB3GAP1, HTR6, PLA2G10, P2RX7, PLA2G6, MAPK9, CYP4A11, ERFE, TNFSF11, SLC6A1, P2RX4, GRIK1, DPYSL2, TRH, OXT, CLTRN, ACSL6, MIF, IL1B, TNFRSF11A, AVPR1A, AVP, MAP2K6,
CYP4F2
